Organism: Homo sapiens
Source: Human Phenotype Ontology gene annotations

Genes with this phenotype in their diseases (7):
- CHST3 (carbohydrate sulfotransferase 3): spondyloepiphyseal dysplasia with congenital joint dislocations (OMIM:143095)
- ERI1 (exoribonuclease 1): spondyloepimetaphyseal dysplasia, Guo-Campeau type (OMIM:620663, 1/1)
- MATN3 (matrilin 3): Multiple epiphyseal dysplasia type 5 (ORPHA:93311, occasional)
- NFIX (nuclear factor I X): Marshall-Smith syndrome (OMIM:602535, 1/2)
- PIEZO2 (piezo type mechanosensitive ion channel component 2): Gordon syndrome (OMIM:114300)
- TNNT1 (troponin T1, slow skeletal type): nemaline myopathy 5 (OMIM:605355, 6/6)
- TPM2 (tropomyosin 2): arthrogryposis, distal, type 1A (OMIM:108120)

Phenotype: Decreased hip abduction
Reduced ability to move the femur outward to the side.
Identifier: HP:0003184
Synonyms: Limited hip abduction
Parent terms: is a Limited hip movement
